microRNA set: ATG7
Species: Homo sapiens
Database: miEAA, NPInter mature

microRNAs (23):
- hsa-miR-106a-3p
- hsa-miR-1271-5p
- hsa-miR-1276
- hsa-miR-129-2-3p
- hsa-miR-15a-3p
- hsa-miR-17-3p
- hsa-miR-182-3p
- hsa-miR-1972
- hsa-miR-200a-5p
- hsa-miR-2054
- hsa-miR-20a-3p
- hsa-miR-3144-3p
- hsa-miR-3182
- hsa-miR-3185
- hsa-miR-320c
- hsa-miR-330-3p
- hsa-miR-4256
- hsa-miR-548n
- hsa-miR-562
- hsa-miR-7-2-3p
- hsa-miR-876-5p
- hsa-miR-942-5p
- hsa-miR-96-3p
